Organism: Caenorhabditis elegans
Source: WormEnrichr library GO Molecular Function AutoRIF Predicted zscore
Set type: genes predicted for the term from their co-expression with genes already linked to it

Genes (200):
abce-1, AC3.5, acds-10, ace-2, acer-1, acl-7, acox-1.1, acs-14, acs-5, act-5, adk-1, ads-1, adt-2, aldo-1, alh-1, alh-12, alh-3, alh-5, alp-1, ampd-1, apy-1, arrd-14, asb-2, asg-2, atn-1,
azin-1, bas-1, bcat-1, best-14, C04E12.4, C05D12.3, C14H10.3, C18B2.5, C23H3.2, C37C3.2, cah-3, cah-4, catp-7, cept-1, cgr-1, clec-63, col-166, cpna-1, cpr-5, cpz-2, csq-1, ctl-2, ctsa-2, ctsa-3.1, cyc-1,
cyc-2.1, daf-22, dct-6, dhcr-24, dhs-28, dpyd-1, dsc-4, ech-5, eef-1A.2, eelo-2, eif-3.H, eif-3.I, elo-2, elo-3, eppl-1, exc-15, F07A11.4, F09B12.3, F09E5.3, F36A2.3, F37C4.6, F53B3.6, F56F10.1, far-8, fard-1,
fdgt-1, gas-1, gba-1, gcst-1, gdh-1, ges-1, glt-1, gly-8, got-1.2, gpd-2, gpd-3, gsnl-1, gst-26, gta-1, gyg-1, H43E16.1, haf-4, haf-9, hpd-1, hpo-34, idhg-2, ifb-1, ifb-2, ifc-1, inx-16,
ipgm-1, itx-1, K02D10.1, K02F3.2, K05C4.2, K09E2.3, lbp-6, ldp-1, lec-1, lev-11, maph-1.1, math-26, mct-3, mdh-1, mlc-2, mrp-1, mrps-27, mua-6, ncx-1, nep-17, nep-2, nep-22, nhx-8, nkb-1, nkb-3,
nspg-13, nuo-5, oatr-1, pcp-1, pcp-2, pcp-3, pcp-4, pes-7, pgm-2, pmt-1, ptr-14, ptr-21, R07E3.1, R09H10.5, rack-1, ras-2, rhr-1, rpl-13, rpl-14, rpl-19, rpl-24, rpl-4, rps-11, rps-15A, rps-18,
rps-20, rps-3, rps-3A, rps-4, rps-5, rskn-2, scav-1, sdha-1, slc-36.2, smd-1, smp-2, snf-3, spig-11, spin-1, spl-1, sptl-2, srlf-32, strt-10, T08B1.1, T21C9.6, tag-10, tald-1, tba-4, tdo-2, tep-1,
test-1, tmem-135, tnt-2, tpi-1, tric-1B.1, ttr-18, ucr-2.1, ucr-2.2, unc-27, vha-11, vha-16, vha-20, vha-6, W10C8.5, wars-1, xdh-1, Y16B4A.2, Y32F6A.4, Y38F2AR.12, Y43C5A.2, Y43F8C.13, Y54F10AM.8, Y70G10A.3, ZK1321.4, ZK809.8

Gene list: aldehyde dehydrogenase (NAD) activity (GO:0004029)
